# Heart defect-tongue hamartoma-polysyndactyly syndrome ORPHA:1338

Organism: Homo sapiens
Source: Enrichr library Orphanet Augmented 2021
Set type: genes associated with a disease
Resource: http://www.orphadata.org/

Genes (101):
AC008072, ADAM32, ADAMTSL3, AGO3, AL023806, ALG11, ANKRD36, ANKRD36B, ANKRD36C, AP002962, ASB3, ASTN2, ATP9B, ATXN3, BLOC1S6, C4orf36, CCDC122, CCDC125, CCDC144A, CCDC144BP, CCDC30, CFAP54, CFAP69, CLN5, CYSLTR1,
EFCAB3, EPPIN, EYS, FAM221A, FAM228B, FAM241A, FBXO15, FRK, FSIP2, FTO, GADL1, GALR1, GNRHR2, GRAMD4P3, GSG1, HNRNPA1P54, HTN1, HTN3, INTU, KCNB1, KIAA1328, KIAA2012, KIR3DX1, KPNA5, LINC02898,
MAB21L3, MBD5, MCF2L2, MGAT4C, MIPOL1, MORC4, MTRFR, MYLK3, NEDD4, NOPCHAP1, NPAP1, ODF2L, OLA1P3, ORC4, PCDHA4, PGM5P2, POU5F2, REXO1L1P, RPAP2, SAG, SFT2D2, SHISA9, SHPRH, SLC14A2, SLC35E3,
SMAD2, SMG1P1, SPATA6L, SPINK9, STK33, TBC1D32, TBC1D8B, TIGD1, TMEM182, TMEM212, TMEM45A, TNRC6B, TOGARAM2, VPS13B, WDPCP, ZBTB8B, ZC3H11D, ZNF26, ZNF383, ZNF471, ZNF493, ZNF519, ZNF562, ZNF814, ZNF891,
ZSCAN30
